Signaling to p38 via RIT and RIN
Homo sapiens, Enrichr library BioPlanet 2019

Set type: genes taking part in a curated pathway
Resource: https://tripod.nih.gov/bioplanet/

Genes (15):
- BRAF (B-Raf proto-oncogene, serine/threonine kinase)
- CDK1 (cyclin dependent kinase 1)
- HRAS (HRas proto-oncogene, GTPase)
- KRAS (KRas proto-oncogene, GTPase)
- MAP2K1 (mitogen-activated protein kinase kinase 1)
- MAP2K2 (mitogen-activated protein kinase kinase 2)
- MAPK1 (mitogen-activated protein kinase 1)
- MAPK3 (mitogen-activated protein kinase 3)
- NGF (nerve growth factor)
- NRAS (NRAS proto-oncogene, GTPase)
- NTRK1 (neurotrophic receptor tyrosine kinase 1)
- RAF1 (Raf-1 proto-oncogene, serine/threonine kinase)
- RIT1 (Ras like without CAAX 1)
- RIT2 (Ras like without CAAX 2)
- YWHAB (tyrosine 3-monooxygenase/tryptophan 5-monooxygenase activation protein beta)
